# proton motive force-driven ATP synthesis

Organism: Pseudomonas aeruginosa PAO1
Source: Gene Ontology annotations
Aspect: biological process
Evidence codes: IBA biological aspect of ancestor; IEA electronic annotation

The chemical reactions and pathways resulting in the formation of ATP driven by transport of protons across a membrane to generate an electrochemical gradient (proton-motive force).

Genes annotated directly: involved in, IEA (5):
atpB, atpD, atpF, fliI, PA1697

Genes annotated directly: involved in, IEA; IBA (5):
- atpA (ATP synthase subunit alpha)
- atpC (ATP synthase subunit epsilon)
- atpE (ATP synthase subunit C)
- atpG (ATP synthase subunit gamma)
- atpH (ATP synthase subunit delta)

Identifier: GO:0015986
Parent terms: is a ATP biosynthetic process
Child terms with annotated genes: proton motive force-driven plasma membrane ATP synthesis (2)
